GO term: carbohydrate derivative transmembrane transporter activity
Species: Pseudomonas aeruginosa PAO1
Database: Gene Ontology annotations
Description: Enables the transfer of carbohydrate derivative from one side of a membrane to the other.
Identifier: GO:1901505
Parent terms: is a transmembrane transporter activity
Child terms with annotated genes: nucleoside transmembrane transporter activity (1); purine ribonucleotide transmembrane transporter activity (1); hexose phosphate transmembrane transporter activity (1); glycerol-3-phosphate transmembrane transporter activity (1); N-acetylglucosamine transmembrane transporter activity (1); peptidoglycan transmembrane transporter activity (3)
Aspect: molecular function
Evidence codes: IBA biological aspect of ancestor; IEA electronic annotation

Genes annotated directly (2):
- arnE (4-amino-4-deoxy-L-arabinose-phosphoundecaprenol flippase subunit ArnE): enables, IEA; IBA
- arnF (4-amino-4-deoxy-L-arabinose-phosphoundecaprenol flippase subunit ArnF): enables, IEA; IBA

Further genes annotated to more specific terms (7):
ftsW, glpT, msbA, PA1958, PA3761, PA4562, rodA
